Organism: Caenorhabditis elegans
Source: Alliance of Genome Resources curated wild-type expression

Genes expressed here (3):
- egl-18 (Putative transcription factor egl-18): (Nematoda Life Stage, in situ reporter) PMID:11532911
- elt-6 (Transcription factor elt-6): (Nematoda Life Stage, in situ reporter) PMID:11532911
- ten-1 (EGF-like domain-containing protein;Teneurin-1;Tox-GHH domain-containing protein): (Nematoda Life Stage, in situ reporter) PMID:15936327

Structure: ABpraaapapap
embryonic cell
Identifier: WBbt:0006215
Parent terms: is a apoptotic cell; is a embryonic cell
